Platelet, Blood
Homo sapiens, CellMarker 2.0

Cell Ontology: CL:0000233
Papers: The ARIC carotid MRI study of blood cellular markers: an inverse association of monocyte myeloperoxidase content with peripheral arterial disease. Angiology 2011 (PMID 21406422) | Imaging flow cytometry in the assessment of leukocyte-platelet aggregates. Methods (San Diego, Calif.) 2016 (PMID 27720831) | Platelets, endothelial cells and leukocytes contribute to the exercise-triggered release of extracellular vesicles into the circulation. Journal of extracellular vesicles 2019 (PMID 31191831) | Red blood cell-derived semaphorin 7A promotes thrombo-inflammation in myocardial ischemia-reperfusion injury through platelet GPIb. Nature communications 2020 (PMID 32161256) | Multiplexed Proteomic Analysis for Diagnosis and Screening of Five Primary Immunodeficiency Disorders From Dried Blood Spots. Frontiers in immunology 2020 (PMID 32296420) | No detectable alloreactive transcriptional responses under standard sample preparation conditions during donor-multiplexed single-cell RNA sequencing of peripheral blood mononuclear cells. BMC biology 2021 (PMID 33472616) | Immune dysregulation and autoreactivity correlate with disease severity in SARS-CoV-2-associated multisystem inflammatory syndrome in children. Immunity 2021 (PMID 33891889) | Single-cell immune profiling reveals distinct immune response in asymptomatic COVID-19 patients. Signal transduction and targeted therapy 2021 (PMID 34531370)
Tissue: Blood
Condition: normal

Marker genes (47):
- ITGB3 (integrin subunit beta 3): reported as CD61; company (PMID ); experiment (PMID 21406422)
- CSF3R (colony stimulating factor 3 receptor): company (PMID )
- CD36 (CD36 molecule (CD36 blood group)): company (PMID )
- CCL5 (C-C motif chemokine ligand 5): company (PMID )
- GPIb: experiment (PMID 32161256)
- ITGA2B (integrin subunit alpha 2b): company (PMID ); review (PMID 35202881)
- CD40LG (CD40 ligand): reported as CD154; experiment (PMID 21406422); review (PMID 32296420)
- GP9 (glycoprotein IX platelet): reported as CD42a; review (PMID 35202881)
- CD151 (CD151 molecule (Raph blood group)): company (PMID )
- CD63 (CD63 molecule): company (PMID )
- PDGF: company (PMID )
- GP1BA (glycoprotein Ib platelet subunit alpha): company (PMID )
- CD9 (CD9 molecule): company (PMID )
- CCR3 (C-C motif chemokine receptor 3): reported as CD193; company (PMID )
- PF4 (platelet factor 4): experiment (PMID 33472616)
- TNFSF14 (TNF superfamily member 14): reported as CD258; company (PMID )
- BSG (basigin (Ok blood group)): reported as CD147; company (PMID )
- CNGB1 (cyclic nucleotide gated channel subunit beta 1): reported as GARP; company (PMID )
- LYN (LYN proto-oncogene, Src family tyrosine kinase): company (PMID )
- CD41a: review (PMID 35309313)
- FCGR2A (Fc gamma receptor IIa): reported as CD32; company (PMID )
- CD14 (CD14 molecule): experiment (PMID 27720831)
- CD226 (CD226 molecule): company (PMID )
- CD84 (CD84 molecule): company (PMID )
- CXCR1 (C-X-C motif chemokine receptor 1): reported as CD128; review (PMID 32296420)
- CD69 (CD69 molecule): company (PMID )
- integrin αIIbβ3: experiment (PMID 32161256)
- ITGAV (integrin subunit alpha V): reported as CD51; company (PMID )
- CD109 (CD109 molecule): company (PMID )
- PPBP (pro-platelet basic protein): experiment (PMID 33891889, 34531370, 35027754)
- PECAM1 (platelet and endothelial cell adhesion molecule 1): reported as CD31; company (PMID )
- ITGA6 (integrin subunit alpha 6): reported as CD49f; company (PMID )
- SELP (selectin P): reported as CD62P; company (PMID ); experiment (PMID 21406422, 31191831, 32161256); review (PMID 35202881)
- Fc-epsilon RI-alpha: company (PMID )
- TUBB1 (tubulin beta 1 class VI): experiment (PMID 34488842)
- ICAM2 (intercellular adhesion molecule 2): reported as CD102; company (PMID )
- CD48 (CD48 molecule): company (PMID )
- ITGA2 (integrin subunit alpha 2): company (PMID )
- SRC (SRC proto-oncogene, non-receptor tyrosine kinase): company (PMID )
- CD42: experiment (PMID 31191831); review (PMID 32296420)
- ITGB1 (integrin subunit beta 1): reported as CD29; company (PMID )
- VEGFA (vascular endothelial growth factor A): reported as VEGF; company (PMID )
- CD47 (CD47 molecule): company (PMID )
- CD323: company (PMID )
- LAMP2 (lysosome associated membrane protein 2): reported as CD107b; company (PMID )
- CD46 (CD46 molecule): company (PMID )
- SPN (sialophorin): reported as CD43; company (PMID )
